GO term: negative regulation of transcription of nucleolar large rRNA by RNA polymerase I
Species: Drosophila melanogaster
Database: Gene Ontology annotations
Description: Any process that stops, prevents or reduces the frequency, rate or extent of transcription of nuclear large rRNA transcript mediated by RNA polymerase I.
Identifier: GO:1901837
Synonyms: down regulation of transcription of nuclear large rRNA transcript from RNA polymerase I promoter; down regulation of transcription of nuclear rRNA large Pol I transcript; down-regulation of transcription of nuclear large rRNA transcript from RNA polymerase I promoter; down-regulation of transcription of nuclear rRNA large Pol I transcript; downregulation of transcription of nuclear large rRNA transcript from RNA polymerase I promoter; downregulation of transcription of nuclear rRNA large Pol I transcript
Parent terms: is a negative regulation of transcription by RNA polymerase I; is a regulation of transcription of nucleolar large rRNA by RNA polymerase I
Regulates: negatively regulates nucleolar large rRNA transcription by RNA polymerase I
Aspect: biological process
Evidence codes: IMP mutant phenotype

Genes annotated directly (1):
- BHD (Birt-Hogg-Dube): involved in, IMP PMID:23077212
